SNHG29 (Homo sapiens): relations recorded in MSigDB transcription factor motif sets

SNHG29 has its expression controlled by GABPA; GABPB2; HAND1; NRF1; PAX2.